Phenotype: Conical incisor
Species: Homo sapiens
Database: Human Phenotype Ontology gene annotations
Description: An abnormal conical morphology of the incisor tooth.
Identifier: HP:0011065
Synonyms: Cone shaped front tooth; Conoid incisor; Peg shaped incisors; Peg-shaped incisors; Shark tooth incisor
Parent terms: is a Conical tooth; is a Abnormal incisor morphology
Child terms with annotated genes: Peg-shaped maxillary lateral incisors (29); Conical primary incisor (3)

Genes with this phenotype in their diseases (14):
- ATR (ATR checkpoint kinase): familial cutaneous telangiectasia and oropharyngeal predisposition cancer syndrome (OMIM:614564, 2/12)
- B3GLCT (beta 3-glucosyltransferase): Peters plus syndrome (OMIM:261540)
- CCBE1 (collagen and calcium binding EGF domains 1): Hennekam lymphangiectasia-lymphedema syndrome 1 (OMIM:235510)
- DYNC2LI1 (dynein cytoplasmic 2 light intermediate chain 1): Ellis-Van Creveld syndrome (ORPHA:289, frequent)
- EVC (EvC ciliary complex subunit 1): Ellis-Van Creveld syndrome (ORPHA:289, frequent)
- EVC2 (EvC ciliary complex subunit 2): Ellis-Van Creveld syndrome (ORPHA:289, frequent)
- FGFR2 (fibroblast growth factor receptor 2): LADD syndrome 1 (OMIM:149730, 1/4)
- GLI1 (GLI family zinc finger 1): Ellis-Van Creveld syndrome (ORPHA:289, frequent)
- IKBKG (inhibitor of nuclear factor kappa B kinase regulatory subunit gamma): ectodermal dysplasia and immunodeficiency 1 (OMIM:300291, 1/1)
- ITPR3 (inositol 1,4,5-trisphosphate receptor type 3): immunodeficiency 133 (OMIM:621254, 1/1)
- PRKACA (protein kinase cAMP-activated catalytic subunit alpha): Ellis-Van Creveld syndrome (ORPHA:289, frequent)
- PRKACB (protein kinase cAMP-activated catalytic subunit beta): Ellis-Van Creveld syndrome (ORPHA:289, frequent)
- RPS6KA3 (ribosomal protein S6 kinase A3): Coffin-Lowry syndrome (ORPHA:192, frequent)
- WNT10A (Wnt family member 10A): odonto-onycho-dermal dysplasia (OMIM:257980, 1/3)

Further genes annotated to more specific terms (27):
ARHGAP29, ARHGEF38, BMP4, CDH1, COBLL1, DLG1, DLX4, EDA, EDARADD, FGF3, FGFR1, GREM2, IRF6, KAT6A, LRP6, MSX1, NAA80, NECTIN1, NEK1, PAX9, PDGFRA, RIC1, ST14, SUMO1, TGFA,
TP63, WNT10B
